Organism: Homo sapiens
Source: Harmonizome dataset GO Biological Process Annotations 2023
Set type: biological process
Association: gene-biological process associations from curated gene annotations
Measurement: association by literature curation

Genes (7):
- EDN1 (endothelin 1)
- EDN2 (endothelin 2)
- EDN3 (endothelin 3)
- EDNRA (endothelin receptor type A)
- EDNRB (endothelin receptor type B)
- PIK3C2A (phosphatidylinositol-4-phosphate 3-kinase catalytic subunit type 2 alpha)
- SLC8A1 (solute carrier family 8 member A1)

Gene list: vascular associated smooth muscle contraction
A process, occurring in the vascular tissue, whereby actin/myosin complex activity generates force through ATP hydrolysis resulting in a change in smooth muscle geometry. This process is always coupled to chemo-mechanical energy conversion. (Gene Ontology, GO_0014829)
Link: http://amigo.geneontology.org/amigo/term/GO_0014829
